Gene set: egf induced
Species: Homo sapiens
Database: Enrichr library Enrichr Users Contributed Lists 2020
Set type: gene lists contributed by users
Resource: https://maayanlab.cloud/Enrichr

Genes (41):
MCL1, NR4A3, ERRFI1, PPP1R15A, SOWAHC, EGR4, DUSP5, EGR2, CITED2, DUSP1, SRF, NCOA7, EGR1, ATF3, ZFAND5, RHOB, ID3, KLF6, NR4A2, ZFP36, LSAMP, NR4A1, GADD45A, PTGER4, ID4,
JUN, NKX2-5, PTGS2, MAFF, GPR132, IER2, PAQR5, VCAN, EDN1, TUFT1, FOS, SLC25A25, IL6, FOSB, JUNB, FOSL1
